nuclear chromatin
Homo sapiens, Harmonizome dataset COMPARTMENTS Text-mining Protein Localization Evidence Scores

The ordered and organized complex of DNA, protein, and sometimes RNA, that forms the chromosome in the nucleus. (Gene Ontology, GO_0000790)

Set type: cellular component
Association: protein-cellular component associations from automated text-mining of biomedical literature
Measurement: association by text-mining

Genes (283):
SETD2, HDAC3, H3-7, UBTF, H3-3B, H3-3A, DNTT, HDAC9, H2AZ1, SUDS3, CASP3, H2AC20, H2AC19, H2AC18, HSPE1, ACTR8, SRCAP, NCOR1, DICER1, SMARCA4, SRSF2, PRM1, SMARCA2, BAX, H2AC17,
H2AC14, H2AC7, H2AJ, H2AC12, H2AC11, MACROH2A2, SETD1A, H2AC8, H2AC4, H2AZ2, H2AB1, H2AB2, MACROH2A1, H4C14, H4C3, H4C15, H4C2, H4C6, H4C5, H4C4, H4C11, H4C8, H4C12, H4C9, H4C1,
H4C16, H4C13, PARP1, INO80C, ZNF106, HDAC1, SWI5, SFR1, BAZ2A, FBLL1, RUVBL2, TP53, YEATS4, AGGF1, TTI1, YY1, CASP9, CD5, ACTR3B, TAF9, SAP30, H2AX, SINHCAF, PCNA, SAP18,
NCAM1, HDAC4, TOP1, EP400, CHCHD7, PSG8, ANXA5, KAT5, SERPINA6, COIL, RNASEH2A, BCL2, AIFM1, AR, CBX1, CLEC3B, RAD54B, TBL1XR1, BLOC1S4, SIN3A, NUCLEOLIN, SYP, H2BC9, H2BC18, H2BC5,
H2BC26, H2BC7, H2BC4, SAXO6, H2BC1, HDAC2, SPAG5, POLR1G, NFRKB, SMARCA1, CD4, MAP2K5, MGAM, TTF1, H1-3, PHF12, WNT10A, CASP8, RRS1, DNASE1L3, SUV39H1, NPM1, CBS, CD19, SMARCA5,
RAD51, LGALS4, POU3F3, GDF6, RNASE1, IL33, ACP3, ISCA2, GPRC5A, CLOCK, TG, SLC19A3, TNP1, CRNKL1, SHBG, WDR83, KIR2DS4, NOCT, GCM1, TNF, ITIH3, CASP2, PSMD13, DNASE1, ASAP2,
FSIP1, FBXO44, FGF2, G6PD, CD38, OPTC, ALKBH1, H1-7, ST8SIA6, FOXI1, PRM2, TNFAIP3, CEACAM3, KAT8, BAP1, WDR5, PGK2, VRK2, ZNF143, ISYNA1, NAP1L1, MXD1, H1-10, ENO2, USH1G,
NGF, RAD51D, CHRM3, CHGA, GDF15, ATF2, CHORDC1, HDAC10, SIRT1, RBM5, ETS1, ESR1, SIRT2, PYM1, ALB, ALPG, TLE4, ALPL, ALPP, SLC19A2, GPS2, HES4, HNRNPDL, LMNB1, CD33,
SMC4, DNAH8, MRPL49, MBD2, BATF, BHLHE22, ATG10, EME1, PGR, CD7, BCR, PHF1, HMGB3, DMC1, CHRNE, AGO1, DNAH12, DNAH14, PPAT, MSL2, DNAH5, DYNC1H1, GAPDHS, ACYP2, ACYP1,
PHGDH, NR3C2, DNAH9, TOX, HSF2, NBPF10, PARVA, RING1, PGK1, AGO2, ESCO2, FBXO17, CBX3, SARS1, SUMO1, PORCN, COPZ1, PIK3CG, GNRH1, SPO11, GFER, EOMES, NPPA, TGFBR2, POMC,
RLBP1, FGD1, DCLK3, FGFR1, HSD17B10, SDF4, HSD3B1, CD52, MTDH, MSLN, ACO2, M6PR, TBXA2R, STC1, IGHV3-30, PLOD1, HSF1, CD2, TMPRSS15, DCTN1, LMNB2, AMD1, HSD17B6, ATR, RHO,
PIWIL1, PAX7, SRY, BRCA1, TUBA1A, OXTR, TXN, NPS
